Organism: Homo sapiens
Source: CellMarker 2.0
Tissue: Plasma
Condition: normal

Marker genes (5):
- CD19 (CD19 molecule): experiment (PMID 31402200, 32446964)
- IL10 (interleukin 10): experiment (PMID 31402200)
- IL6 (interleukin 6): experiment (PMID 31402200)
- SDC1 (syndecan 1): reported as CD138; experiment (PMID 31402200)
- TNFSF13 (TNF superfamily member 13): reported as APRIL; experiment (PMID 31402200)

Cell type: B cell, Plasma
Cell Ontology: CL:0000236
Papers: Phosphatidylethanolamine binding protein-4 (PEBP4) is increased in IgA nephropathy and is associated with IgA-positive B-cells in affected kidneys. Journal of autoimmunity 2019 (PMID 31402200) | Autoantibody-positive healthy individuals with lower lupus risk display a unique immune endotype. The Journal of allergy and clinical immunology 2020 (PMID 32446964)
